# CTCF MEL cell line mm9 (part 2 of 2)

Organism: Mus musculus
Source: Enrichr library ENCODE TF ChIP-seq 2015
Set type: target genes near binding peaks of a transcription factor in ChIP experiments
Resource: http://genome.ucsc.edu/ENCODE/downloads.html

Genes, continued:
Nab2, Ppp2r2d, Arhgap26, Cdk18, Psg19, Rbm28, Ankrd9, Rfwd3, Pcdhb19, P2rx1, Pipox, A230108P19Rik, Hacl2, Galns, Lrrc15, Zfp280b, Idnk, Amigo1, Mark4, Rufy4, Slc5a8, Slc37a1, Scmh1, Parp6, Irak1,
Casc3, Hdlbp, Snord32a, Plpp2, Zfp41, Stambp, Heatr5a, Snx17, Ccr7, Ppip5k2, Tmem229b, Cplane2, Zbtb11, Snrpd1, Ppp1r14a, Tdrd12, Nhlrc2, Rab42, Mir191, Prcd, Snord52, Zfp212, Mtrex, Rrh, Prkag1,
Palm, Carm1, Becn1, Carinh, Eps15l1, Twf2, Bst2, Kdm6a, Kifc2, Lrrc66, Dclre1b, Ube2l3, Hars2, 9530026F06Rik, Zmat1, Chp1, Lcorl, Uvssa, Dus4l, Elovl7, Rell1, Cul5, Cryz, Pcdhgb5, Wiz,
Zeb2os, MIR3096, Cdc50c, Erap1, Tcp11, Jade2, Clk3, Hpf1, Snora16a, Cyth2, Fbxo9, Cenps, Ptpre, Tfeb, Prpsap1, Gimap8, Usp2, Zfyve21, Pcdhb6, Aif1, Cemip, Snx11, Tmem64, Ext2, Nsfl1c,
Spns1, Dpy19l4, Coa8, Rtca, Rad9b, 2810403D21Rik, Fto, Tmed3, Rpn1, Caly, Med20, Camk1d, Pih1d1, Ccnc, Dusp11, Arglu1, Pcdhgb1, Mpp3, D330041H03Rik, Cdr2, Smc1a, Bmp1, Clec4d, Mfng, Crip2,
Babam2, Tmem260, Matcap2, Olfml2a, Zfp335, Gm13279, Gfm1, Hbq1a, Lrig2, Acaa2, Psors1c2, Diaph1, Usp40, Dusp3, Gm20199, Csrnp2, Acss2, Mnd1, Topbp1, 3110070M22Rik, Radil, Inpp5e, Sema4d, Wee2, Oma1,
Ift80, Zfp113, Slc35a3, Tmem170, Adcy7, Fastkd5, Ago1, Pepf, Asf1b, Fam98b, Mpc1, D330023K18Rik, Habp4, Ppa1, Rtl9, 1700001G11Rik, Msh6, Bpi, Rala, Itm2c, Nlrx1, Cfap97d1, Gtf3c6, Mir5133, Svopl,
Hs6st1, P3h1, Comtd1, Phrf1, Redrum, Ush1g, Ints7, Dnm2, Agk, Galt, Meis3, Kidins220, Irak2, Pxk, Tmem168, Smc5, Lrrc8c, Dlk2, Myh11, Srf, Gm8439, Mycbp2, Zfp668, Abhd1, Zbtb46,
Scpep1, Mt2, Psmd8, Rpl13a, Ankrd63, Tpd52l1, Mir3960, Platr4, Lrwd1, Efnb1, Mrpl40, Dnajc13, Nat8f4, Lrrc71, Tyk2, Snrpe, Morf4l2, Fam187b, Ccdc6, Rbbp5, Tpgs1, Il4i1b, Dazap2, Cyrib, Rabac1,
Dagla, Bysl, Mlf2, Pyurf, Sh2b3, Tbc1d8, Cxxc1, Mrps12, Tmem164, Grk5, Nab1, Nrip1, Rpl35, Prss38, Ttc5, Clk4, Ptcd3, Flywch1, Nono, Kctd18, Glcci1, Slc25a24, Marchf6, Rab28, Mnat1,
Ewsr1, Cdca7, Wdr37, Cimip5, Exog, Bclaf3, Unc50, Chsy1, Ndufa12, Hsd17b8, Mc5r, Tango2, Cenpf, Dtnbp1, Stau1, Cspp1, Pcdhb22, Ostc, Smim45, Stox1, Eeig1, Brix1, Golgb1, Irag1, Elapor1,
Slc22a4, Tph2, 9330175M20Rik, Pkd1l2, Fgd6, 4930405A21Rik, Cdr2l, Nipsnap2, Pisd-ps1, Epha1, Snapc5, Nckipsd, Ccin, Arl6ip1, Ajm1, Atp5mc2, Sec31b, Tm9sf3, Gm13288, 4930579G24Rik, H3f3b, Gdf1, Aftph, Casd1, Gfi1b,
Ceacam2, Itga10, Gab3, Mrps7, Mrps27, Ctdsp1, Mir335, Cbx4, Trim69, Ap2a1, Rapgef3, Mrpl39, Eif3c, Gm4890, Atp6v0b, Tm7sf3, Lrrc75a, Blcap, Grk6, Srd5a1, Ubr4, Rps17, St7l, Cog1, Thap12,
Asph, Flna, Malat1, Hif3a, Nfkb2, Romo1, Ccdc102a, Ptk2b, Cdc16, Amh, Dync1li2, Krtcap2, Tiparp, S100a7a, Abcb4, Snord99, Atf1, Rrs1, H1f5, Cish, Psg16, Pop5, Mir148b, Snora43, Niban3,
Uchl3, Mms19, Hoxc5, Tgfb1i1, P2ry6, 4930524C18Rik, Stk4, Morn2, Uap1, Atp6v1d, Dip2b, Haus7, Usp22, Sv2a, Ttyh2, Slc33a2, Rsbn1, Vti1b, Zdhhc8, Togaram2, Eef2kmt, Dkk4, Lactbl1, Usp47, Mdn1,
Ccdc88a, Fig4, Thumpd1, Dnmbp, Syk, Tmem102, Lsmem1, Pcbp2, Trim30a, 5530601H04Rik, Tor1aip2, Rflnb, Cog5, Sf3b3, Nol7, Rbis, Mir449a, Eid2, 0610031O16Rik, Ap2b1, 2810029C07Rik, Smg1, Tex261, Rxfp3, Fbxo43,
Kifap3, Cfap298, Txnrd3, 2410124H12Rik, Dvl1, Cfap299, Sfn, Gys1, Usp46, Haspin, Letmd1, C130060C02Rik, Zyx, Soat1, Ctu2, Csk, Snhg26, Hsd11b2, Tamm41, Kcnk15, Rcc1, Npdc1, Tent5d, Tle3, Slc8b1,
Myl6, Aste1, Thoc5, Dpysl3, Sh3glb2, Uqcrc1, Mpdu1, Pum3, N4bp1, Epor, Ranbp1, Bag1, 2310069B03Rik, Ndufaf6, Prr14l, Ets2, Adprs, Eef2, Aplp2, Rps8, Nfkbil1, Sgpl1, B3gnt8, Fa2h, Ankrd6,
Trim46, Afg2b, 4931440P22Rik, Ndufa3, Yrdc, Tkfc, C2cd2l, Tex2, Acadsb, Polr3e, Apob, Eml5, C030006K11Rik, Cacybp, Il6st, 1700025N23Rik, Pigc, Phlpp1, Lrrc24, Rbck1, Rps29, Tmem267, Mcrip1, Smad3, Tppp,
Pold1, Tmco1, Trim50, Gm13271, Sptb, Gtf3c3, Irgm1, Tac4, Ulk3, Tmem14a, Mrpl3, Pithd1, Ablim3, Dnal1, Irf5, Gzf1, Txnrd2, Me2, Ndufv2, Slc4a11, Cox14, Chmp1a, 1700102H20Rik, Apoo-ps, Abhd11os,
Mcm3ap, Spryd7, Metap2, Tgfb3, Polr2m, Dlx3, Nutf2, Gpatch3, Lrrn3, Fgfbp3, H3c6, Pdk2, Stx2, Mgat4b, Tmem201, Map2k1, Napa, Msl3l2, Sdf4, Sf3a3, Ywhag, 3200001D21Rik, Abcc5, Sh3bp5, Wfdc9,
Ubox5, Ddx47, Ccbe1, Stat1, Mir5046, Phldb1, Coro1c, Rbak, Mettl9, Mir3083, Chmp5, Rhov, Gm10745, Nckap1, Hnrnpul1, Ppp4r3b, Lztfl1, Lyar, 4833439L19Rik, Efhd2, Asl, 4933421O10Rik, Sp3os, Selenom, Ankib1,
Insr, Atp6v1g2, Wfikkn1, Aldh18a1, Abt1, Rnf187, Asnsd1, 1700084E18Rik, Ccdc177, Dgcr6, Mrps18b, Lrrc59, Dalrd3, Zpbp, 1600023N17Rik, Sack1e, Pcdhb10, Grpel2, Cnnm2, Pigw, Defb36, 5730420D15Rik, Il9r, Nck1, Ddx21,
Cyp4f17, Chrm4, Rasl11a, Arfgef2, Slc25a46, Slc6a6, Map3k10, Tsen54, Ubtd2, Tcf3, Snai1, Chmp1b2, Amz2, Avl9, Batf3, Kif3b, Pacsin1, Cdkl2, Abhd16a, Mlec, Tent5b, Reps1, Hbq1b, Ube2g2, Bms1,
Snx16, Csf3, Sytl1, Sik3, Cfap20, E2f5, E030013I19Rik, Nsg2, Cab39, Fbxo7, Klhl17, Zfp984, Tm7sf2, Tmed2, Angptl6, Naa20, Hus1, Spag4, Pdgfd, Gns, Xtbd1, 1810034E14Rik, Gm5476, Guca1b, Snhg17,
Ctsl, Fem1a, Crtc3, Tmem95, Pld2, Git1, Rhot2, Lsm11, Frs3, Npc1, Bola2, Vti1a, Nptn, Gfm2, Tmem151b, Cnmd, Gna15, Cfap68, Dph7, Wee1, Mir1934, Scarb2, Wbscr25, Ctbp1, Abhd15,
Tgfb1, Ascl5, Eva1b, Garem1, Slfn5os, Lin9, Zdhhc18, Hscb, Nae1, Scyl3, Clk2, Tent5a, Xkr8, Mir132, BC005561, Atp5mj, Mast1, Rpl38, Tmcc3, Anks1, Paip2b, Dhrs4, Sin3b, BC037704, Kdm4b,
1700007F19Rik, Bcl2l11, St6gal1, Caap1, Ift38, C8g, Vsig10, BC022687, Foxd2, Mgst3, Ciz1, Wdr70, Dynll1, Neurl2, Uri1, Syn1, Cd300lg, Tmem232, Ciao3, 4930481A15Rik, Tmtc2, Dennd2d, Pmm1, Jrk, Dok4,
Snora44, Top1mt, Vars2, Ube2v1, Mllt1, Acot9, Grsf1, Qtrt1, Mtdh, Aaas, Ppdpf, Dcaf15, Nt5c3b, 1700072B07Rik, Pisd, Znrf1, Syngr1, Inka1, Dpm1, B4galnt1, Mthfd2, Rabggta, 6530411M01Rik, Nme1, Traf4,
Ocrl, Ydjc, Zfp143, Arhgap39, Renbp, Ripor1, Rn4.5s, Khk, Pkm, Cep55, Edar, Trip10, Ilf3, Exosc4, Tafa2, Pphln1, Uimc1, Mad2l2, Ttc32, Nudt1, Reck, Plcd3, Crocc, Snord65, Lrp10,
Snrnp70, Ankrd13d, Klhl22, Zfp952, Spmip11, Spin1, Slc9a8, Fchsd2, Nrarp, Arln, Itprip, Rec114, Ndst1, Parm1, Zmynd19, Tspan6, Tmem131l, Hirip3, Ubac2, Ppp1r12a, Ezh1, Fndc8, Gaa, Frat1, Zc2hc1c,
Sertad3, Plk3, Zfp637, Btn1a1, Mtg2, Reps2, Nkrf, Kpnb1, Polr1f, Gm13290, Tspan1, Tctn3, Stab2, Tmx1, Pla2g6, Trav3-3, 0610039K10Rik, Saa3, Rab10, Dgat1, Flvcr1, Exoc6b, Pisd-ps3, Snrnp35, Gpat3,
Pop7, Snora7a, Ccdc25, Pigo, Scyl1, 4930429F24Rik, Gbgt1, Atp8a1, Maff, Tmem245, Ddost, Ncor2, Hibadh, Krr1, Tspan18, Uqcrc2, Pold3, Setx, Pitpnm1, Ubald1, H4c11, Sap25, Slc22a16, Ankrd35, Pikfyve,
Ccdc110, 8030442B05Rik, Dtx3l, Etfdh, Socs3, Usp39, Sycp2, Tmc8, Ankrd39, Rars1, Nup188, Tm2d3, Ube2i, Prrc2b, Spef2, Cd47, AI480653, BC003331, Arpc3, Bcdin3d, Pik3c2b, Amfr, AU021063, Ifih1, Chst15,
Klhl24, Rasd1, Rgs20, Rnf157, B3gnt9, Zfp568, Ptpn4, Mink1, Rock1, Hnrnph1, Ranbp9, Casp2, Dusp5, Gpr160, D5Ertd605e, Rab3gap2, Klhl2, H2ax, Ssr4, Abi1, Btbd16, Rpl9, Nacc2, Mir1893, Gm20754,
Brk1, Rfc4, Itga4, Zglp1, E130308A19Rik, Anxa2, Ets1, Rbp7, Ppm1d, Trim47, 4930521E06Rik, Hsh2d, Ppm1f, Capza1, Ppara, D5Ertd579e, Spata6l, Rpl7a, Disp3, Twsg1, Ntng2, Rnpepl1, Lats2, BC004004, Tle6,
Tpcn2, Pir, Ipo7, Rnf103, Plekhf2, Itih1, C330018D20Rik, Zc3h14, Slc25a38, Jagn1, Mef2a, Mir3066, Maml3, Prrc2a, Ipo9, 1700047G03Rik, Stimate, Tert, Rprd1a, Cfap52, Thbs3, AV051173, Meak7, Fance, Trim14,
Prkab1, Unc45a, Itpripl2, Rab5if, Ak4, Mtmr12, Amdhd1, 1700003G18Rik, Cntrl, Nuak1, Cdk5rap2, Usp27x, Lsg1, Hyal2, Nrxn1, Cbx7, Elavl4, Cerk, Tap2, Adra2a, Xpo1, Palb2, 1810014B01Rik, Rps27l, Ripk1,
Pcdha7, 2200002D01Rik, Mgat5b, Pip5k1a, Sec24b, Wdr38, Mtf1, Zfp759, MIR1940, Rab26os, Tmprss9, Fcho2, Eif5a, Slfn1, Ppp3r1, Kifc3, Hsbp1, Ncapg, Sf3b2, Timm22, Rnf141, Plod1, Mcph1, Tmem82, Utp3,
Htr3b, Ntrk1, Smarcc2, Fnip2, Secisbp2, Brwd3, Fam3a, 9430083A17Rik, Rwdd3, Gm6644, Ino80dos, Dnmt3l, Mxi1, STXBP3A, Hira, Junb, Ubxn2a, Ttll4, Thrap3, 1700003M07Rik, Zfp97, Trnau1ap, 9230116N13Rik, Mia2, Mef2d,
Cops7a, Taf1c, Pik3r5, Zfp1004, Klhl9, Fads2, Pja1, Cabp1, Bahd1, Idh3g, Ephb1, Cox7a2l, Gigyf1, Phlda1, Rasal1, A930007I19Rik, Mettl25b, Clcn4, Syne3, Hes2, Fkrp, Dner, Pgrmc2, Ahcyl1, Dnpep,
Gm6225, Eif5b, Chaf1a, Traf6, Pex10, Pfkfb1, Zc3h10, Pdzd8, Psmb10, Pias1, Bacc1, Eefsec, Tmem9, Zfp652os, Mir375, BC053749, Psmg3, Slc4a2, Lamtor2, Or52z1, BC023829, Plin3, Tmem138, Id4, Fkbp4,
Stoml1, Pex6, Tspoap1, 9830166K06Rik, Anp32b, Cd164, Dhrs3, Cdk16, Insrr, Rpp14, Wdr77, Naa60, Fmr1os, Nup210, Slc60a1, Evpl, Tmem247, Dipk1a, Cdh24, Fkbp1a, Nrm, 4930515G01Rik, Ssbp4, Crebl2, Mirlet7i,
Slc2a1, Ppp1r3f, Dhrs13, Rmp24, Mrps2, Elf3, Khsrp, Ube2a, Rps19, Kiss1, Sapcd2, Hcst, 5031425E22Rik, Pomk, Krtap12-20, Eeig2, Pole2, Mtif2, Cttnbp2nl, Pklr, Ghr, Dpy19l1, Ift46, Tmem242, Ccnb1,
Gm12669, Rnf34, Samd1, Gcsam, Ppp4r3a, Rassf2, Naa30, Mocs1, Snord67, Nkpd1, Efr3a, Pde9a, Smtnl2, Ccny, Gtf3c4, Mrpl20, Las1l, Ift140, Gls, Ddb2, Rad17, Ca13, Gm20324, Pdlim7, 0610030E20Rik,
Ints1, Ralgapb, Slc35f1, Lmo1, Gemin7, Itpr2, Pds5a, Gtpbp6, Rcan3, Pex19, Clybl, Mllt11, Pin4, Duoxa1, Mir2861, Cbfb, Tmem38a, Tor4a, Sarnp, Abca3, Pcnt, Or10j2, Smim13, Atpsckmt, Pbld2,
Baiap2, 2410003L11Rik, 4930412C18Rik, Trex1, Eftud2, Srrm2, Rpp25l, Rrp1, Mxd3, Cdkn2a, Taco1, Nol9, Gm15772, Prss56, Lgr4, Ldlrap1, Cables2, Celf1, Rab2a, Ift52, Phtf2, Lrrc8a, AW046200, Gadd45a, Tarbp1,
Fut7, Vps72, Comt, Det1, Pgs1, Lars2, Ticam1, BC030867, Spg7, Rab27a, Acrbp, 2410004B18Rik, Ak3, Plxnd1, Vma22, Cnn2, Bbc3, Pex1, Rdh10, Nploc4, Atp11c, Meltf, Gclc, 9430060I03Rik, Wdfy2,
Chaf1b, Adam10, Hoxa5, Esco1, Plec, Tmem109, Gdf11, Snrpb, Tprg1l, Txnip, Myo19, 4930465K10Rik, Tmed1, Ap1m1, Cldn34c1, Tbc1d25, Slc25a10, Smad5, Cox6a1, 2610524H06Rik, Tmtc4, Arpc1a, Mrps24, Mir686, Rap2b,
Ube2k, Pla2g12a, Six5, Pop4, Cln3, Sass6, Vmo1, Sgf29, Ppid, Ccdc92, Mettl28, Serpinb9, Nup160, Spag8, Nfkbia, Ehd3, Slx1b, Midn, Vstm5, Dennd10, Pbrm1, Fbxw2, Lasp1, 1700028E10Rik, 4933422A05Rik,
Cpsf4, Vps9d1, Pcdhb3, Lrrc73, Vgf, Tex22, Ppp1r9b, Apobec2, Chic2, Spock1, Aldoart2, Nop56, BC065397, Cyth4, Cklf, Mapk1ip1l, Tmem141, Apoo, Dock9, Xpot, Ifit2, Hsd3b7, Tjp3, 4933436E23Rik, Adamts17,
Zfp229, Ifnz, Srr, Slc25a22, Nup43, Sack1h, Copg2, Stoml2, Padi2, Dus2, Pfkl, Mafa, Rabggtb, Ptpn23, Pkn2, Nudt14, Ahnak, Timcc, Bad, Ppfia3, Bicdl2, Add2, Ap5b1, Tmem191, Sco2,
Atmin, Casp3, Pwwp2b, Tesk1, Gm15008, Dynlt2a2, Gsto1, Coro2a, Prodh2, Arcn1, Eif2b4, Pola2, Tmem208, Mis18bp1, Hnrnph3, BC025920, Atg2a, Adgrv1, Snx18, Klf6, Limd1, Dnajc11, AI413582, C1s1, Itpa,
Gnpnat1, Nos1ap, Clint1, Ermardl2, Pinlyp, Lipt2, Kbtbd4, Rbm45, Taf3, Ntn5, Tmem268, Pcdhga1, Tifa, Trpc4ap, Pxmp2, Clptm1, Gm19522, Jak2, Vapa, Snord35a, Ada, Ermp1, Best1, Hexim1, Tmed6,
Clasrp, Tet1, Papola, Samd4b, Suox, Nfatc2ip, Flt3l, Hsp90aa1, AA543186, Eif2a, Map3k15, 6030440G07Rik, Oaz3, Gm13483, Pptc7, C2cd4d, 5430405H02Rik, Fadd, Eif4e, Fyttd1, Hras, AU019823, Gm9920, Naprt, Cmtm3,
Gbp3, Xylb, Spata20, Bod1l, Spo11, Limd2, Cdk20, Dnajc22, Rprd2, Fus, Il27ra, Abce1, Tox4, Tcerg1, Cilk1, Cstdc2, Il18r1, Cnep1r1, Gm15408, Fbxo34, Xdh, Ngly1, A930015D03Rik, Fut4, Carmn,
Il6, Rab11a, Smim1, Spart, Deptor, Lig4, Slc13a2os, Gnb1, Gprc5b, Cct5, Kin, Ppm1e, Vkorc1l1, Rce1, Meaf6, Abhd12, Syngr2, AW554918, 5430402O13Rik, Slitrk6, Hdac1, Gm17762, Akap17b, Creld2, Sec24c,
Senp5, Gadd45g, Wfdc10, Ercc4, Phlpp2, Idua, Ap1ar, Noc3l, Alg14, Rpp21, C1rb, Man2c1, Cwf19l2, Kcnn1, Iws1, 1700123O20Rik, Slc75a1, Snhg5, Slc38a2, 1700009C05Rik, Gatad2a, Nsmf, Endov, Gm20604, Cited2,
4632415L05Rik, Mmp14, Tomm22, Ahsa1, Commd1, Rbm38, 4833412C05Rik, Dnajc3, Mrpl16, Megf8, Socs1, Was, Hspb9, Cbx5, Mitf, Usp16, Ankrd42, Snx33, Pced1a, Borcs6, Eln, Crk, Gli1, Actr1a, Gipc3,
Tcam1, Rai1, Pfkp, Parl, Trp53, Ltb, Mrpl23, Zbtb33, Bsg, Pcgf1, Atg13, Trpm5, Champ1, Prr3, Coq9, Cenpv, Fitm2, Syap1, Cep76, Usp30, Rtf2, 3000002C10Rik, Tfdp2, BC051628, Gm13285,
Ephb6, Dtwd2, Strn, AK010878, Ksr1, Clec10a, Parp9, Zfp688, D030025P21Rik, AI847159, Grpr, Mir192, Bicd2, Zfp809, Eif4a3, Parp3, Psmg2, Man2b1, Nudt5, Unc13a, Wars2, Gnptab, Unc119b, STRA13, Mrps26,
Mto1, Hnrnpdl, Dhx36, Fbxo33, Wnk1, Trnt1, Zfp60, Lrch3, Pcdhb14, Sh2b1, Rad51d, Ppifos, Vps4a, Poldip2, Elf4, Dtd1, Brf1, Abcc10, Rnu11, Aup1, Gm17801, Creb1, Zfp385a, Dcp1b, Anp32a,
Myrf, Mir615, Scgb1c1, Fhl4, Ipo8, Lats1, Polr3g, Uqcrb, Nabp2, Hemk1, Ylpm1, Xist, Tfip11, Sars2, Cnnm3, Vav1, 1810030O07Rik, 1700008P02Rik, Map3k5, Clec2d, Swap70, Mtmr10, Tbc1d10b, Tlcd1, Vps35l,
Cep152, Ago2, Ctso, Atxn3, Rnf139, Ptger3, Cyp21a1, Ppm1g, 4930523C07Rik, Slx9, C87198, Gm16796, Zfp764, Ikbkg, Zfp771, Inpp5b, Tcea1, Klhl11, Slc35d1, Spag7, E230016M11Rik, Med7, Gemin4, Fads3, Eef1akmt2,
Ccdc107, Marchf9, Letm1, Hoxd3os1, Smc3, Ttc12, Esr2, Plekhb1, Ndufaf4, Gm4013, Pcdhb15, Ilf2, Pdzd9, Crlf3, Tesk2, D16Ertd472e, Sdad1, Zfp64, Kif17, Prmt2ip, Ppt1, A730043L09Rik, Prkce, Pak1, Itga8,
Fan1, Tmem11, Farp2, Erp27, Srxn1, Irf9, Slc41a3, Lrcol1, Mbtps2, Arrb2, Dpf1, Ccdc97, Osbp, Dynlt2a3, Rp9, Racgap1, Ccdc17, Ist1, Myo1h, Hectd2, Kctd13, Cnih1, Pcdhb4, Fntb, Shf,
Tmem65, Gm10941, Ccdc9, Fam220a, Lgals3bp, Prpf18, Gm20110, Ctsc, Slc17a5, Dync1li1, Nup62, Mta2, Tm4sf5, Tmem107, Zfyve16, Cdc42ep4, Atad3aos, Lsm10, Hps4, Uchl5, Anp32e, Foxo6, Cyb561d1, Zfp51, Polr2j,
Ttc19, Hjurp, Nbn, Phykpl, Dmac1, Abhd13, Ilk, Bcl2l13, Slc23a1, Btbd7, Rtcb, Cdipt, Rpl35a, Dlgap5, Alg5, Frmd6, Trp53i13, Asns, Rfx2, Slc10a4-ps, Msh3, Nop10, Kmt2b, H2-T11-ps, Gm18409,
Csf1, Med13, Fastk, Bambi, Eif4h, Irf2bpl, 1700016P04Rik, Uty, Tsc1, Plxnc1, Rchy1, Nkiras1, Katnal1, Snora61, Ltc4s, Gpr108, Samd9l, Atad2, Cpne4, Abcd4, Gas2l1, Mdp1, Tssk6, Ccdc142, Shprh,
Or2h2, Ndst2, Txlnb, Akap13, Ddx27, Mir3077, Nr1h3, Mtfmt, Gata3os, Rab22a, Tapbp, Ercc5, Ccdc88c, Ppa2, Scnn1g, Pafah2, Cacnb3, 1600029O15Rik, Ybx2, Ppp5c, Pcdhb12, Cdk5rap1, Lpin2, Scnm1, Trim35,
Ubc, Cog4, Accsl, Vamp8, Adpgk, Map2k2, Dnajc5, Skp1, Lyl1, Hook2, Rnf207, Gnl3, Ddi2, Artn, Baz1b, Gstm6, Macroh2a1, Taf11, Ddah2, Hsd17b6, Gjc2, Piezo1, Rdh14, Csmd3, Clic4,
Prss41, Rab2b, Atp6v1c1, Fcna, Nqo2, Naa16, Pfas, Slc25a45, AW146154, Ggct, Dsel, Cyb561a3, Armc5, Rps23, Ppm1j, Calcoco2, Tyms, Tubb2a, Rhof, Rpl32, Rdx, Rpl36a, Ube2l6, Prnd, Bub1,
1700028I16Rik, Ndufs4, Mipep, Denr, Zfp1005, Tmem214, Dnajc21, Gigyf2, Ramacl, Il10rb, Cyp2w1, Gdf7, A730008H23Rik, Six2, Prrc2c, Zfp68, Slc6a4, Nme2, Atp13a2, Mir145a, Ctc1, Obi1, Tspan17, Rnasel, Eif1ax,
Hint2, Stat6, Igfbp4, Defb29, Bscl2, Rab5a, Erc1, Ppp1cb, Srd5a3, Pcdhga3, Psmc6, Cep350, Zfp948, Gga1, Rhox11, Pcyox1l, Pcyt2, Map4k2, Ift81, Hsd17b14, Tom1l1, Tnpo1, Nmt2, Pigz, Trabd,
AA414768, Cyb5r3, Cib1, BC024582, Pkd1l3, ORF61, Eapp, Zfp318, Gatb, Mgat5, Pex11b, Oip5os1, Tada2b, Farsb, Sgta, Grin1os, Mtg1, Psmd1, Eid2b, Wdr47, Hsd17b11, Gm4827, Frg1, Haus5, Fech,
Rps14, Pcdhb5, Kcnh4, Dnlz, Cgref1, Ltbp1, Gng10, Iqck, Cdk5r1, Csrp1, Arrb1, Ddhd2, Prxl2c, Mob3b, Timm8a2, Gm13272, Mlkl, Mrps35, Slc39a8, Actl6b, Cdc42bpg, Ttc7b, Capn15, Sod2, Inpp1,
Mrm3, Tmem63b, Serpinb1a, Grm8, Zfp90, Smyd3, Nphp3, H2bc26, Osbpl3, Rfng, Limk2, Bcl9, Espn, Trip12, Bmf, Otos, Mboat2, Lpcat4, Kcnk13, Fanca, Galnt4, Zfp281, Pgls, 3110040N11Rik, Fam98c, Atp23,
Glb1, Slc25a28, Pgbd1, Ubqln4, Syp, Orai3, Col1a2, Trmt6, Pex11g, Tmed4, C330013E15Rik, Nt5c1a, Ldah, Rilp, Tex264, Usb1, Exoc6, Gm13289, Tapt1, Rtl1, Mir574, Hectd4, Catsper4, Supt3, H2-K1,
Atosb, Lztr1, Prtg, Vegfa, Dusp28, Zfp282, Dusp23, Zfp696, Rpain, Plekhh1, Cdpf1, Mtres1, Akirin1, Dyrk2, Pdcd2l, S100a14, Abca1, Gabpb1, Mmaa, Lsm2, Rab11fip5, Ptpn2, Kcna7, Zbtb49, Polg2,
Ccdc181, Fbxl13, 2010003K11Rik, Zfp747, C030037D09Rik, Copz2, Eif4e2, Rab12, F730043M19Rik, Rogdi, Tmcc2, Fgf2, C920006O11Rik, Nceh1, Pi4k2a, Ikzf1, Mir18, Mir3091, B3glct, Trim11, Nxpe4, Gvin2, Afmid, Grb2, Zmym5,
Atp8b2, Kmt2e, Akr1b1, H4c3, H6pd, Ado, Nedd4l, 2210417A02Rik, Ldlrad3, Telo2, Tceanc, Ndufaf2, Marf1, Rps15, Paqr4, Gm13003, Madcam1, Clpb, Hacd2, Mir1892, Gypa, Gm10516, Rnf43, Ywhaq, Pom121,
Misp, P3h4, Phlda3, S100a13, Dcaf10, Zdhhc14, Orai1, Thada, Dact3, Rdh11, Igf1r, Ppargc1b, Cyba, Nipal3, Tmem151a, Myl12a, Prkar2b, Ddx28, Atosa, P2rx4, Rnd2, Cuedc1, Med4, Elac1, Stk40,
Fam117b, Adnp, Mrpl17, Gemin5, Mfsd6l, Antxr1, Rbpjl, Ca2, Sec16a, Rae1, Cage1, Gdf3, Rhog, Akt1, Trib1, Pcdha4, Vmn2r29, Wdr3, 2310001H17Rik, Gsk3a, Ttl, Garem2, Gm9776, Aoc2, A630095N17Rik,
Ncbp2as2, Apc, 1810062G17Rik, Clu, Dstyk, Prkag2os1, Actr1b, Ube3b, Nlk, Decr2, Mc3r, Trmt5, Eno1, Osbp2, Lsr, Ap1m2, Etv2, Utp15, Apoa1, Elf2, Etohd2, Chek2, Magix, Mrtfb, Tbl3,
Ap1g2, Ralgds, Ptma, Cebpa, Cfap46, Tex48, Pfn4, Rpl34, Slc35a2, Uqcc2, Acer2, Pcdhgb4, Has2, Tfb1m, Ccna2, Nbea, Mst1r, Zfp28, A330069E16Rik, Ercc1, Pkn3, Fam161a, Col23a1, Lama1, Pcnx1,
TCTE3, Ints8, Tor2a, H1f9, Zfp619, Rps20, S1pr1, Mrpl12, Erlin2, Hint1, Srsf9, Jmjd8, 2010204K13Rik, Ggh, Ptar1, Pcdhgb6, 1700016H13Rik, Khdc4, Sephs1, Rps4x, Mir677, Gm2762, Scg2, Bpnt1, Ffar1,
Apeh, Creb3, Slc52a3, Paip2, Adprhl1, Ptprv, Prep, Zfhx3, Homer3, Leo1, Kansl3, Eif2s3x, Snx10, Spmap1, Dtymk, Zfta, Rtn4, 3110021A11Rik, Dctpp1, Slc35b1, Timmdc1, AW495222, Macrod1, Anapc10, Sufu,
Cenpc1, Ptpn20, Dph6, Herpud2, 1700037C18Rik, Noxa1, Atraid, Tsr2, Ints14, Agfg1, Tbx2, Ubap2l, Defb21, Slc25a5, Gbp2, Alkbh2, Mpped2, Ociad2, Pitpnb, Tmem87b, Zfp655, Tspan15, Stam2, Cdc14a, Btbd6,
Dmbx1, Ptpn13, Ctcf, Sys1, Irgq, Cluh, Serpinb6b, BC090627, Alkbh7, Wdr33, Igf2r, Mon1a, Mterf1b, Matcap1, 2610005L07Rik, Gnpda2, Pinx1, Ppy, Rps11, Paqr7, Slc7a7, Dcaf5, Slain2, Arl2, Gna11,
Lef1, Rexo2, Pcsk7, Nsun3, Btnl1, Vps26a, Ttc28, Pfdn5, Dpep3, Pnn, Cyb561, ADSS, Tesmin, Fam227a, Srsf4, Mgarp, Nelfb, Itpk1, Gm20337, Gcn1, Wnt7a, Pafah1b3, Rffl, Ehmt2, 1700049E22Rik,
Slc6a8, Exosc8, Lyrm7, Ncbp2, Zfp319, Ass1, Mrpl34, Rbsn, Rif1, Nup88, Eri2, 4930478P22Rik, Htr7, CYHR1, Ucp2, Thoc1, Gnb2, Fbxl9, Ube2z, Atad2b, Nomo1, Ocel1, Cmas, Slc46a3, Plekha3,
Cenpi, Golga5, Tars3, BC051019, Gfod1, Rph3al, Mxra7, Lpcat3, Ppp2r2a, Dvl3, Gdf5, Zfp219, Emc1, Pld6, Drd1, Prkn, Ark2n, Dhx8, Il20ra, R3hcc1l, 4921531C22Rik, Eif2ak1, Zbtb45, Fam3c, Pigv,
Sema3f, Msl1, Tead3, Skic8, Atp8b5, Nln, Lrp6, Dusp12, Tprkb, Adamts3, Isca1, Cfap77, Coil, Tex19.2, Lsm14b, Etv4, Bend3, Adamtsl5, Catsperz, Arid2, Rnf14, Dctn5, Rps19-ps3, Rab29, Ankrd50,
Zfp598, Acot13, Pkib, Ndufc1, Atp7a, Cog7, Acbd3, Zfp523, Gm15708, Map3k3, Sbds, Tmc6, 1110004F10Rik, Olfml3, Zkscan3, Usf3, Pja2, Pdia3, Fam171a2, Rasa4, Cct6b, Tbcd, Serp1, Clip2, Tmem278,
Rps6kc1, Nifk, Dus1l, Blmh, 4933406C10Rik, Rhoq, Dhx57, Tha1, Slc5a6, Lmnb2, Zfr, Rint1, Mapk9, Rhpn2, Esyt2, Nip7, Mtrf1l, Psmc3ip, Aox3, Apobec3, Slc5a5, C1ra, Mir5121, Wdfy1, Gpr3,
Clcn2, Cyp1a1, Timm21, Necap1, Nme8, Trpc1, Pabpc4, Ceacam10, Rrp7a, Chfr, Rps26, Nr2c2ap, Egr1, Erlin1, Adck5, RAB1, Atp2c2, Cad, Atad3a, Golga2, Pde4a, Wdsub1, Mcm5, Ppp1r3e, Gpatch8,
Rfc3, Dnajc12, Mfsd12, Tmem80, Nat8f1, Eif3f, B4galt5, Fancg, Cox15, Btc, Zdhhc6, 4930528A17Rik, Atp8b3, Lyrm9, Gpi1, Map4, Iqsec1, Gpr162, Adora2a, Btaf1, Flii, Bcl3, Smarcd1, Sfxn3, Oxa1l,
Tedc1, Arl5a, Kif5a, Rpl26
